Visceral Myopathy
Homo sapiens, DisGeNET, all sources

UMLS: C0042781
Class: Disease or Syndrome

Score 0.3 or more (2):
- ACTG2 (actin gamma 2, smooth muscle)
- CLMP (CXADR like cell adhesion molecule)

Score 0.1 to 0.3 (3):
- MYH11 (myosin heavy chain 11)
- MYLK (myosin light chain kinase)
- LMOD1 (leiomodin 1)

Score below 0.1, mostly text-mined (5):
ACTB CSF1R FBN2 RET PDE11A
